Organism: Mus musculus
Source: DoRothEA, low-confidence levels D and E
Confidence scale: A (highest, curated) to E (lowest, predicted from motifs or co-expression)

Confidence E, negative mode of regulation (373):
Irag1, Zeb2, Ppp1r12b, Myh10, Nxph3, Fgl2, Itpr1, Boc, Mfap4, Col14a1, Actg2, Slitrk2, Arhgef25, Prrx2, Jph2, Fbln5, Pcsk5, Cep126, Calhm2, Chsy3, Hhip, Procr, Stum, Prkg1, Clu,
Lrig3, Serpinf1, Spin1, Pgr, Tshz3, Ddr2, Angptl7, Vit, Amigo2, Enpp3, Pdzrn4, Frzb, Klhl30, Ntrk3, Jam2, Tmem35a, Podn, Adgrg6, Bst1, Afap1l2, Uaca, Msrb3, 1500009L16Rik, Ltbp1, Esr1,
Sulf1, Glipr1, Serpini1, Lepr, Vgll3, Igfbp6, C6, Tbx2, Pln, Ankar, Reep1, Myoc, Fgf7, Casq2, C1s1, Lama4, Ackr2, Tbx1, Axl, Olfml3, Shox2, Syne1, Cyp4x1, Foxp2, Ptgs2,
Adamtsl1, Htr1b, Rbm24, Mcam, Itga8, Notch3, Nrip2, Cadm3, Mrgprf, Ptgds, Ntn1, Peli2, Or51e2, Itih5, Foxl1, Foxc1, Ccn5, Rerg, Apod, Grik5, Fbln2, Id4, Rock1, Lingo1, Mmp2,
Flna, Zfpm2, Satb2, Emx2, Nkx6-1, Prelp, Foxc2, Stambpl1, Meox2, Setbp1, Pear1, Timp2, Cnn1, Foxd2, Pabpc5, Scara5, Nav3, Nab1, Tcf4, Clmp, Ecscr, D630003M21Rik, Aspn, Tcf7l2, Igsf10,
Olfml2a, Fmod, Sfrp2, Bnc2, Tmem200b, Dact1, Adcy5, Fat4, Aox1, Clip3, Foxs1, Pla2g4a, Thsd1, Cav2, Myocd, Reck, Il33, Clec3b, Plxdc2, Hdx, Cdh6, Gask1a, Igdcc4, Prrt2, Vipr2,
Pcdh18, Il17rd, Dmrt3, Cubn, Rbms3, Pdgfrb, Ebf2, Cybrd1, Tacr1, Eps8, Nova1, Fhl1, Adgrl3, Maged2, Zfp423, Fhod3, Hgf, Omd, Fst, Rbpms, Aadat, Sorbs2, Adh1, Ecm2, Pde5a,
Rspo3, Fer, Esam, Gpc6, Dab1, Tmod2, Ift52, Col8a2, Tceal7, Arhgap29, Slit2, Lhfp, Efemp1, Entpd1, C7, C1qtnf2, Cldn11, Ppfia2, Osr2, Pi16, Sestd1, Slit3, Klf8, Myh11, Ttll7,
Nr2f1, Ranbp3l, Tpbg, Faim2, Lrch2, Sorbs1, Flrt2, Adam33, Pde1a, Sfrp1, Clic4, Adgrb3, Map3k12, Gdf6, Lpp, Bhlhe22, Pcolce2, Fam110b, Sgip1, Prrx1, Ogn, Armh4, Tshz2, Zfp36l1, Hacd4,
Cxcl12, Olfml2b, Gli1, Antxr1, Cped1, Dact3, Tagln, Phldb2, Ptger3, Ebf1, Hnmt, Chrdl1, Rergl, Frem1, Smoc2, Cntfr, Glt8d2, Clstn2, Serping1, Cdk15, Fbln1, Mgp, Pros1, Sox5, Pde7b,
Htr2a, Epha3, Gpx8, Dnm1, Ebf3, Zfhx4, Bicc1, Opcml, Col3a1, Runx1t1, Acta2, Camk2g, Hoxc6, Epb41l2, Cald1, Prdm16, Ppp1r12a, Ptgis, Sdc2, Fgf2, Lvrn, Mfap2, Rcan2, Itgbl1, Fez1,
Itga11, Kcnab1, Fn1, Olfml1, Necab1, Fhl5, C1s2, Fmo3, Aspa, Kcnk2, Rasl12, Kcnt2, Gpc3, Wscd2, Mkx, Sema3a, Arhgap28, Scrg1, Wipf1, Ednra, Pla2r1, Slc1a7, Dkk2, Svep1, Hoxc4,
Nt5e, Adra1a, Lama3, Abca6, Scn9a, Gas1, Nfatc4, Unc5c, Plcxd3, Dcn, Cxcl14, Slc17a7, Matn2, Vim, Fgf14, Mmp16, Prdm6, Cyp1b1, Cpe, Slc26a10, Fbxl2, Cav1, Atp1a2, Mfap5, Arhgap20,
Ccdc3, Scube3, Rimklb, Zfp521, C3, Stab2, Atp8b4, Ntrk2, Cpeb1, Nlgn1, Dzip1, Lmod1, Hey2, Mmrn2, Osr1, Micu3, Aoc3, Scn3a, Ctnna3, Cnrip1, Plscr4, C1qtnf7, Atl1, Fap, Slc19a3,
Foxd1, Rgs6, Vat1l, Nr2f2, Trabd2b, Scara3, Prima1, Sbspon, Jam3, Synpo2, Jag1, Twist1, Flnc, Islr, Fmo2, Ntf3, Aebp1, Calhm5, Tprg1, Papln, Pdzrn3, Sema6d, Cacna1c

Transcription factor: Tbx18 (T-box18)
